Organism: Rattus norvegicus
Source: Rat Genome Database disease ontology annotations
Evidence codes: ISO sequence orthology

Genes annotated directly (1):
- Ecm1 (extracellular matrix protein 1): ISO from CTD; ISO from OMIM; ISO PMID:11929856; 1 more

Disease: lipoid proteinosis
An autosomal recessive disorder characterized by glassy degenerative thickening (hyalinosis) of SKIN; MUCOSA; and certain VISCERA. This disorder is caused by mutation in the extracellular matrix protein 1 gene (ECM1). Clinical features include hoarseness and skin eruption due to widespread deposition of HYALIN.
Identifier: DOID:14498
Synonyms: hyalinosis cutis et mucosae; lipid proteinosis; lipoidproteinosis; Lipoid Proteinosis of Urbach and Wiethe; lipoproteinosis; Urbach-Wiethe disease
Parent terms: is a lipid metabolism disorder; is a Genetic Skin Diseases; is a Hoarseness
